positive regulation of protein localization to kinetochore
Drosophila melanogaster, Gene Ontology annotations

Any process that activates or increases the frequency, rate or extent of protein localization to kinetochore.

Identifier: GO:1905342
Synonyms: positive regulation of protein localisation to kinetochore; up regulation of protein localisation to kinetochore; up regulation of protein localization to kinetochore; up-regulation of protein localisation to kinetochore; up-regulation of protein localization to kinetochore; upregulation of protein localisation to kinetochore
Parent terms: is a positive regulation of protein localization; is a regulation of protein localization to kinetochore
Regulates: positively regulates protein localization to kinetochore
Aspect: biological process
Evidence codes: IDA direct assay

Genes annotated directly (1):
- Mps1 (Monopolar spindle 1): involved in, IDA PMID:31913420
